Organism: Homo sapiens
Source: DISEASES (Jensen lab), knowledge channel; confidence from 1 to 5

Genes annotated directly: confidence 5, MedlinePlus (23):
- ABCA13 (ATP binding cassette subfamily A member 13)
- ABCB7 (ATP binding cassette subfamily B member 7)
- AKT1 (AKT serine/threonine kinase 1)
- C4A (complement C4A (Chido/Rodgers blood group))
- COMT (catechol-O-methyltransferase)
- DGCR2 (DiGeorge syndrome critical region gene 2)
- DGCR8 (DGCR8 microprocessor complex subunit)
- DRD2 (dopamine receptor D2)
- GABRA4 (gamma-aminobutyric acid type A receptor subunit alpha4)
- GABRA5 (gamma-aminobutyric acid type A receptor subunit alpha5)
- GABRB1 (gamma-aminobutyric acid type A receptor subunit beta1)
- GABRB3 (gamma-aminobutyric acid type A receptor subunit beta3)
- GABRR1 (gamma-aminobutyric acid type A receptor subunit rho1)
- GABRR3 (gamma-aminobutyric acid type A receptor subunit rho3)
- MIR137 (microRNA 137)
- NOS1AP (nitric oxide synthase 1 adaptor protein)
- NRXN1 (neurexin 1)
- OLIG2 (oligodendrocyte transcription factor 2)
- RTN4R (reticulon 4 receptor)
- SYN2 (synapsin II)
- TOP3B (DNA topoisomerase III beta)
- YWHAE (tyrosine 3-monooxygenase/tryptophan 5-monooxygenase activation protein epsilon)
- ZDHHC8 (zDHHC palmitoyltransferase 8)

Further genes annotated to more specific terms (1):
- MECP2 (methyl-CpG binding protein 2)

Term: psychotic disorder
A cognitive disorder that involves abnormal thinking and perceptions resulting in a disconnection with reality.
Identifier: DOID:2468
Synonyms: brief reactive psychoses; brief reactive psychosis; psychoses; psychosis; psychotic disorders
Parent terms: is a cognitive disorder; is a Schizophrenia Spectrum and Other Psychotic Disorders
Child terms with annotated genes: X-linked intellectual disability-psychosis-macroorchidism syndrome (1); schizoaffective disorder (6); schizophrenia (17)
